microRNA set: GO0051897 positive regulation of protein kinase b signaling cascade
Species: Rattus norvegicus
Database: miEAA, miRWalk GO mature

microRNAs (7):
- rno-miR-1-3p
- rno-miR-378a-3p
- rno-miR-92b-3p
- rno-miR-25-3p
- rno-miR-320-3p
- rno-miR-133b-3p
- rno-miR-206-3p
